Organism: Homo sapiens
Source: Harmonizome dataset GO Biological Process Annotations 2015
Set type: biological process

Genes (87):
GAB3 PARP1 CDC42 PDE1B BMP4 MMP9 IRF4 PSEN1 DHRS2 SNX10 GAB2 TNFRSF11A NOTCH2 CSF1R GATA3 MITF L3MBTL3 IL25 THOC5 NKAP EFNA2 PSEN2 IL17C ZFPM1 CSF1
SPI1 OCSTAMP TGFBR2 LTBR NFATC1 CEBPE MEF2C BATF CSF3 LEF1 CTNNB1 GPC3 TAL1 OSTM1 KIT KDM1A CBFA2T3 CCL19 MAPK14 CASP8 SP3 CD86 JUN NKX2-3 RBPJ
F2RL1 IREB2 EFNA4 EPHA2 TNFSF9 BATF3 FARP2 CHUK VEGFA DCSTAMP TNFSF11 CCR7 MT1G CSF2 TGFB1 PPARG GATA1 TNF IL31RA UBD TFRC FOXP1 IFI16 JAGN1 MED1
JUNB BATF2 CAMK4 MYH9 TRAF6 GLO1 RELB PIK3CD CEBPA PIR PRTN3 HHEX

Gene set: myeloid leukocyte differentiation
The process in which a relatively unspecialized myeloid precursor cell acquires the specialized features of any cell of the myeloid leukocyte lineage. (Gene Ontology, GO_0002573)
Link: http://amigo.geneontology.org/amigo/term/GO:0002573
